Organism: Homo sapiens
Source: ChEA3 tissue library, muscle
Content: genes co-expressed with the factor in samples of this tissue

Co-expressed genes (300):
TMEM108, RAPGEF1, MPRIP, MTSS2, TEAD4, RAPSN, DYSF, AHDC1, EHBP1L1, VN1R67P, CDH15, NUTF2P6, CDK5RAP2, RP11-250H24.6, HEYL, ART2P, RP11-313C15.2, LST1, TRAJ3, CHRNB1, CTD-3187F8.15, NUDT19P3, RP11-797H7.1, TTC9, RP11-175I17.6,
LARP1P1, RP1-209B5.2, XXBAC-BPG181M17.5, RP11-302K17.3, AKR1D1P1, KRTAP13-1, RP11-438N5.4, SORT1, RP11-408I18.9, MTCO3P42, TPM2, RP11-697H9.5, NFIC, CIAO2AP1, BIN1, ARF1P2, COX6B1P3, NCOR2, TNK2, RP11-57B24.2, RP11-109N23.1, KCNH1, FCGR1CP, ZBTB7C, HOXC6,
C3orf22, PACS2, KDM2A, ITGB2, P2RX6, FRMPD1, SGCA, IGKV1OR2-1, RP11-239C9.1, AGAP1, MEGF10, SNTB1, CCDC9B, TEX44, ARR3, AC005154.8, KLF5, KMT2D, RP11-71C5.2, PXN, DIP2C, TCF3P1, RAB42P1, RP11-467L13.4, ITGA7,
TVP23CP2, RP11-115C21.4, METTL15P3, RP11-1036E20.7, UCP2, RP11-1109M24.7, MYOG, PDE2A, SIX2, SEC14L1, JAM2, OLFML2A, RPL7L1P2, CDH13, RP11-1042B17.4, AC024937.4, BPIFA3, KCNQ4, PRDM2, RP11-236P24.1, MEF2D, SRPK3, CTD-2195M15.1, CAV3, SLC47A1P1,
ARPP21, TNIP1, ZC2HC1B, MARK3P1, HIVEP3, FBXO10, SH2B2, CXXC5, RP11-19N8.2, PBXIP1, RUSC2, RP11-460N20.4, MLXIP, TSPAN33, ZNF592, CLSTN2, ERICH4, NFATC1, TREML1, YRDCP2, CICP5, WIPF3, CCNB1IP1P1, SIRT2, ZHX3,
C12orf71, LSP1, KATNBL1P5, ZC3H4, SCN4A, YWHAG, ZNF423, CACNB1, MAPRE3, SRCAP, RYR1, JSRP1, NFE2L1, RP11-155N3.4, CCDC88C, TGFBRAP1, CHRNG, THSD1, VGLL2, HIGD1AP16, FNDC5, ABLIM3, SETD7, TESK1, HOXC8,
RP11-357G3.1, RP11-403D15.1, ADARB1, MYL11, SIX1, TPCN1, HIF1AN, CHRD, FOSL1P1, PDGFB, DOK7, PYDC1, MSI2, PROB1, PNPLA7, TBCAP2, CHRNA1, CAMSAP1, PHF2, H1-9P, EN1, BRD3, AC005488.11, KSR1, ZBTB18,
CDV3, GARIN6, ANKS1A, ZNF142, SLC6A6, HOXC4, PPP2R3B, RP11-556O9.4, OR7A19P, KLHL30, SALL4P5, SGCD, ABC12-47964100C23.1, ZNRF1, MAST2, ALPK3, OR10AD1, WSCD1, HOXC10, OBSCN, BNIP3P25, CYRIA, PKP1, TAF3, ABCF1,
HIPK2, SLC44A2, RP11-178D12.2, UBE2G2, RP11-4K3__A.3, RP11-365D23.4, CYB5R1, HTRA3, MCF2L, SETD1A, ARF4P4, CUEDC1, SP2, HOXC5, GYS1, HSPB2, CREBBP, STAC3, CABP7, ROBO4, TXNRD2, AC018512.1, RASA4, DNAJB6, ARHGEF7,
MLLT6, CHST15, TRPC2, DES, BCL2L11, DAG1, TMCC2, ERVFRD-3, MYH14, LZTS1, CEP112, C10orf71, CACNG1, TBX1, SBK1, RIPOR2, PMEPA1, DUSP7, BRD4, ICOSLG, SHANK3, TTC24, PRKAG3, SEMA6C, RANBP10,
CARNS1, NEURL1, SYNC, ADGRG1, SIM2, SHISA2, GPRC5B, CBFA2T3, F13A1, STIM1, ASB5, PHB1P13, AC132008.1, PLEKHA6, MARF1, PIK3C2B, DOP1B, AC000078.5, COBL, CYP2A7, TNNT3, WNT9A, LRRFIP1, ALS2CL, ALDH1B1,
INPPL1, MICU1, MAPT, TAF4, RBFOX1, LMO7, ITGA6, FLYWCH1P1, ART1, SPDYE21, RASA4B, BTBD16, GTF2IRD1, CACNA1S, RASSF4, ZNF366, CASTOR2, DGKZ, BLCAP, RPTOR, PHF20, PCDH19, MAU2, ATP2B2, TRIM72

Transcription factor: PKNOX2 (PBX/knotted 1 homeobox 2)
